CFAP91 (Homo sapiens): relations recorded in curated interaction databases

CFAP91 interacts with AKAP1 (IntAct/BioGRID) [PMID 12223483]; CEP97 (IntAct/BioGRID) [PMID 27173435]; DISC1 (IntAct) [PMID 31413325]; DPY30 (IntAct/BioGRID) [PMID 32296183]; DSCAM (IntAct) [PMID 35914814]; LYN (BioGRID) [PMID 23503679]; MYC (IntAct) [PMID 21150319]; MYCBP (IntAct/BioGRID) [PMID 12223483]; PRKAB1 (BioGRID) [PMID 31900314]; PRKAR2B (BioGRID) [PMID 12223483].